STX6
Homo sapiens, miEAA, miRTarBase mature

microRNAs (98):
hsa-miR-519a-3p, hsa-miR-107, hsa-miR-548aj-5p, hsa-miR-454-3p, hsa-miR-6842-3p, hsa-miR-6869-5p, hsa-miR-2115-3p, hsa-miR-548al, hsa-miR-138-2-3p, hsa-miR-5579-3p, hsa-miR-642b-5p, hsa-miR-519d-3p, hsa-miR-665, hsa-miR-3124-3p, hsa-miR-647, hsa-miR-3691-3p, hsa-miR-4295, hsa-miR-3150b-3p, hsa-miR-576-5p, hsa-miR-513b-3p, hsa-miR-142-3p, hsa-miR-4644, hsa-miR-6839-5p, hsa-miR-130b-5p, hsa-miR-6809-3p,
hsa-miR-4710, hsa-miR-93-5p, hsa-miR-7156-5p, hsa-miR-5191, hsa-miR-4799-5p, hsa-miR-130a-3p, hsa-miR-6787-3p, hsa-miR-519b-3p, hsa-miR-3180-5p, hsa-miR-411-5p, hsa-miR-5690, hsa-miR-17-5p, hsa-miR-106b-5p, hsa-miR-19a-3p, hsa-miR-4677-5p, hsa-miR-548g-5p, hsa-miR-19b-3p, hsa-miR-4530, hsa-miR-152-3p, hsa-miR-9-5p, hsa-miR-4684-5p, hsa-miR-214-3p, hsa-miR-922, hsa-miR-148a-3p, hsa-miR-548f-5p,
hsa-miR-519c-3p, hsa-miR-6791-5p, hsa-miR-483-5p, hsa-miR-634, hsa-miR-4307, hsa-miR-122b-5p, hsa-miR-103a-3p, hsa-miR-567, hsa-miR-6858-5p, hsa-miR-301a-3p, hsa-miR-375-3p, hsa-miR-4697-3p, hsa-miR-378j, hsa-miR-4786-5p, hsa-miR-548x-5p, hsa-miR-1-3p, hsa-miR-20b-5p, hsa-miR-4263, hsa-miR-4292, hsa-miR-130b-3p, hsa-miR-1468-3p, hsa-miR-3619-5p, hsa-miR-548at-5p, hsa-miR-206, hsa-miR-4306,
hsa-miR-8066, hsa-miR-301b-3p, hsa-miR-4308, hsa-miR-4445-5p, hsa-miR-561-3p, hsa-miR-670-5p, hsa-miR-4445-3p, hsa-miR-4753-3p, hsa-miR-6739-3p, hsa-miR-4273, hsa-miR-148b-3p, hsa-miR-548aw, hsa-miR-613, hsa-miR-4784, hsa-miR-761, hsa-miR-3944-5p, hsa-miR-4689, hsa-miR-3666, hsa-miR-4291, hsa-miR-185-5p, hsa-miR-2117, hsa-miR-20a-5p, hsa-miR-7855-5p
